GWASdb SNP-Phenotype Associations
Organism: Homo sapiens
Source: Harmonizome
SNP-phenotype association p-values curated from published GWAS

FOXE1, TMOD1 (thyroid carcinoma)
RYR2 (rhabdomyolysis; Necrosis or disintegration of skeletal muscle often followed by myoglobinuria. (Experimental Factor Ontology, EFO_0003867))
STAR, PIK3AP1 (hypotension; Blood pressure that is abnormally low. (Experimental Factor Ontology, EFO_0005251))
ADGRG6, UGT3A2, LMBRD2, TIRAP, GRID1, LOC100506274 (scoliosis; An appreciable lateral deviation in the normally straight vertical line of the spine. (Dorland, 27th ed) (Experimental Factor Ontology, EFO_0004273))
BICD1, ADARB2, TMEM72-AS1 (emphysema; A subcategory of chronic obstructive pulmonary disease (COPD). It occurs in people who smoke and suffer from chronic bronchitis. It is characterized by inflation of the alveoli, alveolar wall damage, and reduction in the number of alveoli, resulting in difficulty breathing. (Experimental Factor Ontology, EFO_0000464))
DNAJC10 (myoclonic spasms)
GTF2H1, HPS5, LDHA, SAA1, LDHC, LEPR (amyloidosis; An acquired metabolic disease that involves abnormal deposited of amyloid proteins in organs and/or tissues. (Human Disease Ontology, DOID_9120))
PLCL1 (myositis; An inflammatory process affecting the skeletal muscles. Causes include infections, injuries, and autoimmune disorders.. Inflammation of a muscle or muscle tissue. (Experimental Factor Ontology, EFO_0000783))
IRF4, PLA2G6, NID1, MTAP (nevus)
CT83, SLC26A9 (gastrointestinal obstruction)
STAR, PIK3AP1 (orthostatic hypotension; A form of hypotension characterized by a sudden fall in blood pressure that occurs when a person assumes a standing position. (Human Phenotype Ontology, HP_0001278))
STARD3NL (sepsis; Systemic inflammatory response to infection. (Human Phenotype Ontology, HP_0100806))
NCK2, NFASC, TNFSF13, CSMD1, CHN2, LINC00547 (hypogammaglobulinemia; A B cell deficiency that is caused by a reduction in all types of gamma globulins. (Human Disease Ontology, DOID_2583))
DGKK (hypospadias; A physical disorder characterized by an abnormally placed urethral opening on the underside of the penis or on the perineum. (Human Disease Ontology, DOID_10892))
MGMT (glioblastoma multiforme; An astrocytoma characterized by the presence of small areas of necrotizing tissue that is surrounded by anaplastic cells as well as the presence of hyperplastic blood vessels, and that has_material_basis_in abnormally proliferating cells derived_from multiple cell types including astrocytes and oligondroctyes. (Human Disease Ontology, DOID_3068))
CT83, SLC26A9 (meconium ileus; Obstruction of the intestine due to abnormally thick meconium. (Human Phenotype Ontology, HP_0004401))
CT83, SLC26A9 (gastrointestinal dysmotility; Abnormal intestinal contractions, such as spasms and intestinal paralysis, related to the loss of the ability of the gut to coordinate muscular activity because of endogenous or exogenous causes. (Human Phenotype Ontology, HP_0002579))
ENTPD6, CLEC16A, GLI3, TSLP (rhinitis; A upper respiratory infectious disease which involves irritation and inflammation of the mucous membrane of the nose due to viruses, bacteria or irritants. The inflammation results in generation of excessive amounts of mucus leading to runny nose, as well as nasal congestion and post-nasal drip. (Human Disease Ontology, DOID_4483))
NEDD4 (atypical scarring of skin; Atypically scarred skin . (Human Phenotype Ontology, HP_0000987))
EGR2, CIROZ (ewing's sarcoma; A bone cancer that has_material_basis in neural crest cells derived_from undeveloped, undifferentiated neuroectoderm. (Human Disease Ontology, DOID_3369))
MEIS2, GRIK1, DMRT2, ZNF805, LOC643542, MBOAT1 (abnormal aggressive, impulsive or violent behavior)
ERCC2, PHACTR2, MMS19 (abnormality of dna repair; An abnormality of the process of DNA repair, that is, of the process of restoring DNA after damage. (Human Phenotype Ontology, HP_0003254))
GABRG3, OCA2, HERC2 (abnormal iris pigmentation; Abnormal pigmentation of the iris. (Human Phenotype Ontology, HP_0008034))
RASIP1, MIR9-2HG, ATXN2, SRSF2, FLT1, MFSD11 (abnormality of the vasculature of the eye)
BBS9 (craniofacial disproportion)
ENTPD6, CLEC16A, GLI3, TSLP (allergic rhinitis; A rhinitis that is an allergic inflammation and irritation of the nasal airways involving sneezing, runny nose, nasal congestion, itching and tearing of the eyes caused by exposure to an allergen such as pollen, dust, mold, animal dander and droppings of cockroaches or house dust mites. (Human Disease Ontology, DOID_4481))
OSBPL10 (peripheral arterial disease)
DLG2, TCN2, NHS, PCSK9, DDX1 (embryonal renal neoplasm; The presence of an embryonal neoplasm of the kidney that primarily affects children. (Human Phenotype Ontology, HP_0011794))
ENTPD6, CLEC16A, GLI3, TSLP (allergy; An immune system disease that is an exaggerated immune response to allergens, such as insect venom, dust mites, pollen, pet dander, drugs or some foods. (Human Disease Ontology, DOID_1205))
CREBRF, PCSK7, BNIP1, APOA1, SIK3, LDLR (abnormality of the pylorus; An abnormality of the pylorus. (Human Phenotype Ontology, HP_0004400))
